negative regulation of Toll signaling pathway (GO:0045751)
Drosophila melanogaster, FlyEnrichr library GO Biological Process 2018

Set type: genes annotated to a Gene Ontology biological process

Genes (9):
puf, heix, Spn88Ea, nec, senju, Pli, lwr, Ulp1, krz
